Compound: PD217364
Species: Homo sapiens
Database: Probes & Drugs

Targets (4):
- AMPC: biochemical pActivity 6.2
- MCOLN3 (mucolipin TRP cation channel 3): cellular pActivity 5.72
- RORC (RAR related orphan receptor C): biochemical pActivity 6.25
- TSHR (thyroid stimulating hormone receptor): biochemical pActivity 4.5
